hiatus hernia
Rattus norvegicus, Rat Genome Database disease ontology annotations

STOMACH herniation located at or near the diaphragmatic opening for the ESOPHAGUS, the esophageal hiatus.

Identifier: DOID:12642
Synonyms: diaphragmatic - hiatus -hernia; esophageal hernia; esophageal hernias; hiatal hernia; Hiatal Hernias; Hiatus Hernias
Parent terms: is a stomach disease; is a Diaphragmatic Hernia
Child terms with annotated genes: Galloway-Mowat syndrome (12)
Evidence codes: ISO sequence orthology

Genes annotated directly (15):
- Afg3l2 (AFG3 like matrix AAA peptidase subunit 2): ISO from ClinVar PMID:20725928
- Arid2 (AT-rich interaction domain 2): ISO from ClinVar
- Atrx (ATRX, chromatin remodeler): ISO from ClinVar PMID:25741868
- Chd7 (chromodomain helicase DNA binding protein 7): ISO from ClinVar PMID:18505430
- Efemp1 (EGF-like fibulin extracellular matrix protein 1): ISO from ClinVar PMID:25741868
- Kcna1 (potassium voltage-gated channel subfamily A member 1): ISO from ClinVar PMID:23349320
- Ltbp4 (latent transforming growth factor beta binding protein 4): ISO from ClinVar PMID:19836010
- Morc2 (MORC family CW-type zinc finger 2): ISO from ClinVar PMID:25741868
- Mpo (myeloperoxidase): ISO from ClinVar PMID:15108282
- Nsd1 (nuclear receptor binding SET domain protein 1): ISO from ClinVar PMID:15742365
- Pprc1 (PPARG related coactivator 1): ISO from ClinVar PMID:25741868
- Ptch1 (patched 1): ISO from ClinVar PMID:25637381
- Skic3 (SKI3 subunit of superkiller complex): ISO from ClinVar PMID:25741868
- Slc12a2 (solute carrier family 12 member 2): ISO from ClinVar PMID:25741868
- Slc2a10 (solute carrier family 2 member 10): ISO from ClinVar PMID:16550171

Further genes annotated to more specific terms (12):
Nup133, Nup107, Yrdc, Wdr4, Osgep, Tp53rka, Gon7, Eng, Wdr73, Lage3, Zfp592, Tprkb
